Organism: Homo sapiens
Source: Harmonizome dataset Pathway Commons Protein-Protein Interactions
Set type: interacting protein
Association: protein-protein associations from low-throughput or high-throughput protein-protein interaction data
Measurement: association by data aggregation

Genes (2):
PDZK1 HCAR1

Set: SLC22A12
solute carrier family 22 (organic anion/urate transporter), member 12. The protein encoded by this gene is a member of the organic anion transporter (OAT) family, and it acts as a urate transporter to regulate urate levels in blood. This protein is an integral membrane protein primarily found in epithelial cells of the proximal tubule of the kidney. An elevated level of serum urate, hyperuricemia, is associated with increased incidences of gout, and mutations in this gene cause renal hypouricemia type 1. Alternative splicing results in multiple transcript variants. [provided by RefSeq, Jan 2013] (NCBI Entrez Gene Database, 116085)
Link: http://www.ncbi.nlm.nih.gov/gene/116085
